Gene set: PMC7453705-12920 2020 771 MOESM1 ESM.xlsx-S1-Table S1 List Of 108 Up-Regulated And Down-Regulated Differentially Expressed Genes
Species: Homo sapiens
Database: Enrichr library Rummagene signatures
Study: PMC7453705
Set type: gene sets mined from supplementary tables of open-access papers
Resource: https://rummagene.com/

Labelled up (111):
- COX7B (cytochrome c oxidase subunit 7B)
- SLC39A8 (solute carrier family 39 member 8)
- CDKN3 (cyclin dependent kinase inhibitor 3)
- PCLAF (PCNA clamp associated factor)
- SDC4 (syndecan 4)
- JUN (Jun proto-oncogene, AP-1 transcription factor subunit)
- EMP1 (epithelial membrane protein 1)
- CENPU (centromere protein U)
- RCBTB2 (RCC1 and BTB domain containing protein 2)
- TYMS (thymidylate synthetase)
- CDC20 (cell division cycle 20)
- H1-0 (H1.0 linker histone)
- KIF4B (kinesin family member 4B)
- SNRPG (small nuclear ribonucleoprotein polypeptide G)
- MAFF (MAF bZIP transcription factor F)
- MPO (myeloperoxidase)
- CPVL (carboxypeptidase vitellogenic like)
- MELK (maternal embryonic leucine zipper kinase)
- NDUFS5 (NADH:ubiquinone oxidoreductase subunit S5)
- CCL20 (C-C motif chemokine ligand 20)
- AURKA (aurora kinase A)
- RRM2 (ribonucleotide reductase regulatory subunit M2)
- SCD (stearoyl-CoA desaturase)
- PTTG2 (pituitary tumor-transforming 2)
- TFRC (transferrin receptor)
- E2F8 (E2F transcription factor 8)
- BUB1B (BUB1 mitotic checkpoint serine/threonine kinase B)
- MCM4 (minichromosome maintenance complex component 4)
- CCL18 (C-C motif chemokine ligand 18)
- FRAT1 (FRAT regulator of Wnt signaling pathway 1)
- RGS1 (regulator of G protein signaling 1)
- CCNB2 (cyclin B2)
- TOP2A (DNA topoisomerase II alpha)
- RPA3 (replication protein A3)
- CD302 (CD302 molecule)
- RGS2 (regulator of G protein signaling 2)
- RACGAP1 (Rac GTPase activating protein 1)
- ENPP2 (ectonucleotide pyrophosphatase/phosphodiesterase 2)
- COX6C (cytochrome c oxidase subunit 6C)
- CTSL (cathepsin L)
- PRG2 (proteoglycan 2, pro eosinophil major basic protein)
- FEN1 (flap structure-specific endonuclease 1)
- ATAD2 (ATPase family AAA domain containing 2)
- FABP5P3 (fatty acid binding protein 5 pseudogene 3)
- RAD51AP1 (RAD51 associated protein 1)
- MCM6 (minichromosome maintenance complex component 6)
- STAT4 (signal transducer and activator of transcription 4)
- TTK (TTK protein kinase)
- TARS1 (threonyl-tRNA synthetase 1)
- CCL3L3 (C-C motif chemokine ligand 3 like 3)
- HMMR (hyaluronan mediated motility receptor)
- MAD2L1 (mitotic arrest deficient 2 like 1)
- FABP5 (fatty acid binding protein 5)
- MYL6B (myosin light chain 6B)
- SHCBP1 (SHC binding and spindle associated 1)
- PCNT (pericentrin)
- KIF4A (kinesin family member 4A)
- CCNE2 (cyclin E2)
- CTSV (cathepsin V)
- MT2A (metallothionein 2A)
- ZWINT (ZW10 interacting kinetochore protein)
- NUSAP1 (nucleolar and spindle associated protein 1)
- RAB13 (RAB13, member RAS oncogene family)
- DDIT4 (DNA damage inducible transcript 4)
- SLCO4A1 (solute carrier organic anion transporter family member 4A1)
- MCM2 (minichromosome maintenance complex component 2)
- BTG3 (BTG anti-proliferation factor 3)
- TCEAL9 (transcription elongation factor A like 9)
- TPX2 (TPX2 microtubule nucleation factor)
- AREG (amphiregulin)
- NNMT (nicotinamide N-methyltransferase)
- CCRL2 (C-C motif chemokine receptor like 2)
- TGFBI (transforming growth factor beta induced)
- SNRPGP15 (small nuclear ribonucleoprotein polypeptide G pseudogene 15)
- RHAG (Rh associated glycoprotein)
- LSM5 (LSM5 homolog, U6 small nuclear RNA and mRNA degradation associated)
- KIF2C (kinesin family member 2C)
- AURKB (aurora kinase B)
- NEK2 (NIMA related kinase 2)
- TFDP2 (transcription factor Dp-2)
- EBI3 (Epstein-Barr virus induced 3)
- NME1 (NME/NM23 nucleoside diphosphate kinase 1)
- CCL3 (C-C motif chemokine ligand 3)
- POLE2 (DNA polymerase epsilon 2, accessory subunit)
- KIF11 (kinesin family member 11)
- CENPF (centromere protein F)
- CKS1B (CDC28 protein kinase regulatory subunit 1B)
- KNL1 (kinetochore scaffold 1)
- RAD51 (RAD51 recombinase)
- CD24 (CD24 molecule)
- CD69 (CD69 molecule)
- KIF14 (kinesin family member 14)
- CCR2 (C-C motif chemokine receptor 2)
- PSMG1 (proteasome assembly chaperone 1)
- MANSC1 (MANSC domain containing 1)
- CKS2 (CDC28 protein kinase regulatory subunit 2)
- CENPA (centromere protein A)
- PTTG1 (PTTG1 regulator of sister chromatid separation, securin)
- CEP55 (centrosomal protein 55)
- MT1X (metallothionein 1X)
- GINS2 (GINS complex subunit 2)
- PRC1 (protein regulator of cytokinesis 1)
- UBE2C (ubiquitin conjugating enzyme E2 C)
- NUAK2 (NUAK family kinase 2)
- TNFAIP3 (TNF alpha induced protein 3)
- FGL2 (fibrinogen like 2)
- CCL3L1 (C-C motif chemokine ligand 3 like 1)
- CLEC7A (C-type lectin domain containing 7A)
- CCNB1 (cyclin B1)
- PTTG3P (pituitary tumor-transforming 3, pseudogene)
- RGL1 (ral guanine nucleotide dissociation stimulator like 1)
